Organism: Gallus gallus
Source: Gene Ontology annotations
Aspect: molecular function
Evidence codes: IEA electronic annotation

Genes annotated directly (3):
- HTR5A (5-hydroxytryptamine receptor 5A): enables, IEA
- HTR1E (5-hydroxytryptamine receptor 1E): enables, IEA
- HTR1F (5-hydroxytryptamine receptor 1F): enables, IEA

GO term: Gi/o-coupled serotonin receptor activity
Combining with serotonin and transmitting the signal across the membrane by activation of the Gi/o subunit of an associated cytoplasmic heterotrimeric G protein complex. The Gi/o subunit subsequently inhibits adenylate cyclase and results in a decrease in cyclic AMP (cAMP) levels.
Identifier: GO:0001586
Synonyms: 5-HT1 receptor activity; serotonin receptor activity, coupled via Gi/o
Parent terms: is a G protein-coupled serotonin receptor activity
